Organism: Homo sapiens
Source: Harmonizome dataset HPA Tissue Protein Expression Profiles (part 1 of 2)
Set type: tissue
Association: protein-tissue associations by differential expression of protein across tissues
Measurement: protein expression by immunohistochemistry

High expression (148):
HOXC8, MTURN, PLCH1, SIRAL2, COL3A1, AGTR1, TNFSF15, ELN, COL6A1, ITIH1, CUL1, ASPN, FBN1, EXOC3L1, REPS2, PFN4, DCN, TRUB2, GIMAP6, TH, HECW2, FABP4, UXS1, PDZD2, MRGPRF,
C1QTNF5, VIPR2, FN1, OR2A25, OR2A42, OR2A1, OR2A4, LOC102725412, ARID5A, PPFIA1, TNPO3, WDR11, CYB5R3, CTNNBIP1, ZFP1, PAG1, TCEAL6, TCEAL3, TCEAL5, PUM3, PLIN1, SHFL, LRRC56, ALKBH2, FMNL3,
DGKG, ANAPC11, FAM167A-AS1, TRPV6, CABP7, NRP2, REEP5, JHY, PGM2, MS4A10, ARHGAP10, SEH1L, AAMP, NPAS2, PID1, INA, DYNLT5, MIR637, ATP1B4, COL6A2, RNF139, ADH1A, VIM, ZNF557, BPNT2,
SUMF1, ATP11B, KBTBD2, LPA, GNG2, OSBP2, TMEM218, TRIM69, CATSPER2, LDHB, CADM2, IGSF22, LDB2, WDR45, ALDH1A1, VEGFD, EMILIN1, RECK, SPIC, LUC7L, LYZL4, PLSCR4, GIMAP5, RETREG3, RNF135,
RUMY2, RUMY1, RUMY3, KCNJ10, PLEKHG5, GLI1, LHX9, PYDC2, ADI1, GPR101, IL10RB, LSM7, RHOBTB3, F13A1, RIN3, RASSF4, PTMS, RNF103, TMEM25, NUP107, MRGPRE, PLIN4, SUSD3, SLC25A2, SLC25A15,
C10orf120, HSPB2, CIT, FIGN, ELMO2, ZBTB20, GLB1, COL4A1, CDC23, E2F2, STXBP1, C19orf12, FABP7, FGB, GAB2, ENTPD1, EMG1, CLSTN2, BEX4, ZNF766, MARVELD3, RYK, ODR4

Low expression (4636):
TXN2, PHF1, PSKH1, LRRC74B, SETD5, NEK1, SRSF4, SGK1, RPL39L, LOC102724054, SHROOM4, CCDC86, ARHGEF3, CEACAM21, EEF2, HMBS, CYP24A1, PDZD11, RTCB, TAF1A, RAB2A, FGL1, FUBP3, CEP290, CCDC182,
COG1, ADCY2, RPL24, NUP35, TSPYL1, BORCS5, MCHR1, FMC1-LUC7L2, INO80D, KCNJ13, GALNS, SPATA2L, SLC35F4, USE1, HK1, PHF3, IARS2, TFIP11, PLD3, C1orf226, RIPK3, SAFB2, DIABLO, CHM, TTI2,
SLC67A2, MRPL50, TMEM87A, SRSF10, WDFY3, ARL6IP4, ZNF577, APTX, ZNF672, TXNDC16, CX3CL1, ABLIM3, MRRF, DLD, CDH5, COMMD2, PUM2, ENTPD8, GNPTG, MCL1, VCF2, B3GNT9, ALPK2, LINC02907, EPS8,
MRPS34, MIPEP, ZNF362, LIN54, TREML2, CCNT1, DGCR8, BCL2L12, ABL1, ZNF420, PRRC2C, TPH1, VWA2, DNAJB9, CCM2, COX6C, CELSR2, PARVA, UBE2H, SLC19A2, NANOS1, MAN1A2, SLC22A23, YTHDC1, NCOA5,
ATP2B1, TCP1, VPS16, NPY5R, WFDC1, ACADVL, PROKR1, GRPEL2, PLCL1, PTCD3, MTIF3, GLCCI1, USP28, DNAJA3, MYO9B, RTL6, CCDC51, RIOX2, TTC32, DEFB133, LMX1A, CACNG1, ZC3HAV1, COA3, RANGAP1,
RPAIN, ENTREP2, DZANK1, ABHD18, ZWINT, CDC5L, SLC66A1LP, ADSL, ABCF2, MYO3B, MECR, IFT74, SHC2, PIPOX, DSCC1, TSPAN32, OCIAD1, ZNF445, SIRT1, KLHL14, ACSF3, NCAPG2, CCDC124, EIF2AK1, LYPD2,
MROH2A, UBD, MALSU1, PRPF40A, LARS1, SPON2, PPCDC, HOOK2, TSFM, CCT7, RPSA, CAMK1G, NRP1, PHF10, CROT, ZNF346, WFIKKN2, ATP5PO, ART1, NDUFA13, SPAG5, MAPK13, MRPS28, SON, NDUFS4,
SLC30A9, TMEM74, NOBOX, WDR47, REXO1, FMR1, AP3M2, PLEKHM1, NOP53, NSFL1C, MRPS35, KCNC4, ARHGEF15, ZNF513, UBE3D, PFKP, GPR3, DCC, KDM6B, PPM1E, KIF5A, DPYSL4, ETFA, TBC1D25, GPR75-ASB3,
ASB3, GPC6, F2R, SLC36A1, PGBD2, PEX2, FLII, ST8SIA4, PPA1, CLP1, DKK1, CABP5, PIN4, COX5A, GOLGA1, P2RY11, PPAN-P2RY11, DNAJA2, HPS3, SELENOH, WNT7B, C14orf39, NOA1, SWI5, PLAAT1,
DNAJC25, ASAH1, UBR3, TRIAP1, S100Z, MRPL23, FDX2, CHIT1, SLC52A1, FAT3, IL5RA, RMI2, MCCC1, SLC25A26, AGO2, HTATIP2, LARP6, SIRT5, TMPRSS12, SOWAHB, LSM12, DUT, SLC29A2, TOP2B, TSPYL2,
LOC494141, UTP18, MRPL4, RNF213, COX7C, HDHD5, GPR88, CIMIP2A, CRYBG1, ARFGEF1, MIR6859-2, KAT6A, THOP1, GJB1, EPHB3, ZNF800, ARMC9, PYROXD2, DHODH, GRM5, ID4, GRIK2, TIGD1, EMCN, CTSA,
DCAF8L1, GORAB, OGDH, H2AP, DDX21, PDK4, COA4, CHRM2, NAA80, HAUS2, LOC101928524, CLEC2D, DNAAF10, SHH, MRPL42, PDLIM5, OPA1, MRNIP, H2AZ1, SLC41A1, ITIH3, NDUFA8, HSPD1, GATD3, CISD2,
NUFIP2, TSG101, SPART, SLC51B, CDK16, MRPL10, RHOT2, GRTP1, UROS, AP1G1, DNAJC4, HSDL2, CRTAM, POLR3GL, CHCHD1, PAF1, EIF3A, CDK17, MTNAP1, MICALL1, SND1, ZC3H15, DYM, IFNGR2, KRTAP23-1,
SH3BP2, EMX1, SF3B5, DGLUCY, MYC, PKP1, GNA13, DEFB121, NUMB, ZW10, ARPC1A, ZNF81, ECH1, HLCS, NOMO3, SMN1, TSPOAP1, P4HTM, MAPKAPK5, TERF2IP, MICOS13, OTULIN, INTS6L, PDP1, PSMB2,
CPT1B, DHFR2, PSMD2, RPL28, LRIG2, RTP2, TMEM176B, TRIP12, ATRIP, DNAJC27, ARID5B, USP13, HS2ST1, NCOA1, MRAP, OTUD4, FXR1, NAALAD2, PPP5C, AGK, KCNA6, UBXN6, ST8SIA6, WASF1, RFX7,
PPP1R9A, NPHP3, RASGRF2, TBC1D19, ARHGAP1, ADGRB3, ACBD5, MELK, C8orf33, MORN5, IQCH, MTO1, RPS5, CENPF, NDUFS5, PMS2, SOCS2, CCDC185, LRRC3, TMEM160, CCDC47, MMUT, TJAP1, TIMM50, SSBP1,
C20orf144, VTI1B, CNOT4, SLC4A1AP, TMEM208, RTL3, TMIGD1, LRRC72, SLX4IP, NUBP1, UBA52, BRD8, THSD7B, RB1, C1GALT1, TMED4, TMED9, PHF23, RIMKLA, ZNF37A, CEACAM4, CCDC28A, REPS1, LAMTOR1, GGA3,
SCAF4, TRIM44, MRPL1, COA7, GTF3C1, CLCN7, SF3B6, CLCN6, LRRC28, CHRNA7, NMT2, GRAMD2B, ST6GALNAC1, ZNF140, NFKBID, FAAH, DTD2, MZT2A, MZT2B, ESRP2, LRRC75B, FECH, AKAP17A, SLC43A1, GARIN5A,
DDI2, ZMYND11, ZFAND2A, PEAK3, TCF25, MRPL13, GRB10, C4orf36, GLT8D1, ESF1, LOC102725475, DHFR, CXCL11, DEPTOR, MRM3, VBP1, FAR1, TMEM144, TRIM67, VASH2, PRDM5, ALDH5A1, VAPA, NT5C, SCG2,
RRP1B, ZNF607, PELI1, PELI2, CLPP, ZNFX1, ECI1, DNAJC2, SIGMAR1, SIK3, ATPAF2, TBPL2, TOP1MT, FAM228A, COQ4, UHRF2, GOSR1, FTO, SLC15A5, ZPR1, MAB21L3, SEC24D, GAK, TRIM64C, TRIM64B,
LOC102723826, REV1, CDK20, ZRANB3, WDR26, LOC100996342, PCBP2, EBAG9, FKBP3, LOC102724313, PDCD1LG2, NEDD1, TBC1D4, NDUFC1, ZNF805, PEX13, CBX4, TJP2, DEUP1, CSTF3, NDUFA2, H1-3, BORA, LY75-CD302, ADARB1,
DEAF1, ETNK2, DTHD1, SDHB, RBM33, TOMM70, RPLP2, RALGDS, CCPG1, PURG, DNPH1, URB2, NUP153, PDF, ANGPT1, MIR9-1HG, MIA3, CUX2, MRPS26, ACADM, MPI, BUB1B, SLC31A2, AKAP13, TMED2,
NEMP1, PCNX4, MORN1, GLYCTK, ZNF263, ASCC3, SLAIN1, PTK2, AKAP8L, SMARCA5, ZNF219, TEC, FASTK, GFPT2, DYDC1, CHADL, PMPCA, FAM120AOS, PSMA2, NEK8, NOX1, C8orf44-SGK3, SGK3, CDC16, RPS10-NUDT3,
PSME3, NOMO2, RPS3, KIFAP3, CAMKK2, OR5L1, OR5L2, MGME1, LIFR, STAU2, ZNF792, AGPAT4, DHRS1, TMEM143, MAD1L1, SHMT2, ATP5MJ, RPS28, NDUFS6, IL1R1, SORBS1, GRAMD1B, BEND4, RNF26, CYFIP2,
ZNF322, TMCO6, RHPN2, KRABD2, OR6K3, HSP90B1, FAM78B, TCEAL1, MT-CO2, SMIM14, KDM7A, MLST8, HKDC1, ARHGEF16, SNAPC5, ATP7B, SAMM50, MRPL18, MRGPRD, DNA2, ADARB2, JKAMP, FBXW10B, ADCY4, SF1,
OR8S1, ATP5F1B, LRRIQ1, IFI6, UBFD1, SLC38A12, PPP2R2A, PLGRKT, KASH5, NDUFB4, EPHA2, ALKBH4, PHKA2, LIMS4, LIMS3, LIMS1, R3HCC1L, IBA57-DT, VXN, SPAG16, JDP2, NIPSNAP2, BACE2, NT5DC2, FAM25C,
FAM25A, LOC100652824, USH1C, RPL10L, ZNF541, PFDN5, TRIM7, SOX4, INPP5A, LRFN2, CES5A, DRC4, TOX4, SEPTIN4, CMC1, AP4S1, THOC2, OR6B1, CYTIP, ZNF474, CHTF8, ARK2C, FITM1, IVD, EDAR,
GFER, SLC6A13, BARD1, BOLA2, YPEL4, WWOX, CYCS, DCHS1, ANXA7, SPRYD7, SRBD1, FIGNL1, LMLN, TGIF2LY, AASS, POLA1, NDUFA9, GABRB1, ZNF341, RAB22A, PLEKHA2, TBC1D30, CAPN1, TNFRSF12A, RPS15,
HMGN3, PRSS40A, SPATA32, FLOT1, PIH1D1, GIPC1, NDUFAF6, REXO2, COLGALT2, UQCRB, SBDS, TNRC6A, DTYMK, ACO2, TTLL1, P3H1, LDHAL6A, NAA25, COMMD9, HEATR5B, PEX19, ARID1B, ELAC2, MAP2K2, ULK3,
ARHGAP6, MPZL1, PYROXD1, NOL11, UBXN4, C12orf60, RAB19, GAREM1, BAZ2B, ATP5F1D, TRPM7, LARP7, KCNS2, IGF2BP2-AS1, NDUFB6, RPA2, KRTAP8-1, TRAK1, PSMD5, FBXO6, RNF40, CCDC93, ADAM29, LOC102725513, SNORD21,
LYRM7, RPL32, HNRNPL, NINL, NASP, SNORA56, ALG8, CNR2, EPHA1, NIPAL3, CLPSL2, TPBG, BCLAF1, COA6, ATP5PF, DBNDD1, ELP5, YIPF4, DVL1, LRP12, GPR4, RHEBL1, RPL26, ZNF217, MBOAT2,
CRBN, SMARCB1, RAB4A, INTS8, HCCS, TPRX1, ZNF547, RPL13A, ORC5, KLF17, GET4, EDC3, PROSER3, CCL17, UNG, GALNT5, CTAGE9, TRIP4, ANKEF1, AFG2A, P2RY1, PUF60, MIA2, DIRAS3, MTMR12,
UEVLD, PRRG4, NTPCR, PRKD1, BICC1, HOXA10, EDEM2, PRDX5, MIGA1, RTP4, GUK1, AFAP1L1, ZNF527, MAPRE1, NXPE2, CDS2, C6orf62, ATP5F1A, RPS6KA1, NOP10, PRKCSH, YPEL1, YPEL3, YPEL2, ZNF780A,
ZNF780B, ZNF512B, SEC23IP, LARP4B, CIAO3, CEP350, HLA-DQA2, TBL1Y, MSH6, TMEM109, CHCHD2, CLK2, CLDN15, LGI1, GTF2B, LCOR, TRPM6, MCCC2, TXNDC15, TMEM39A, ACOX2, EEIG2, CCDC186, ZP4, TMEM184B,
LRRC59, GNAI1, EIF3K, VRTN, FAABTP, MARK1, SNRNP25, ERC1, LINGO4, MAPK4, COMMD3, MAPKAPK2, MCOLN1, KCNJ15, TMEM87B, UTS2B, IKZF4, FSTL4, SRSF9, RPS10, NOP58, PLA2G6, STX17, TOMM22, PDK2,
UQCRH, ZNF614, LHPP, RC3H1, TMEM234, TGM6, CCT8L2, EARS2, LRRC55, GALNT16, DDX41, TBX4, PMPCB, CCL2, RPS16, INSR, PROX2, CCDC112, SKA3, NUDT21, PLEKHA1, SLC6A20, PPM1A, OSGIN2, SECTM1,
GLUD1, ATF5, UCKL1, HOXB6, SETD3, COPA, ZNF608, BTNL2, TGFA, SMAD4, TFB1M, FZD6, C19orf47, ARHGEF12, SEC16B, MRPL19, LAMC2, CANT1, THOC3, MMP24, LSR, NFIC, SENP2, OCEL1, ITM2B,
RTN4IP1, FAM187B, EDA, UBE4A, TMEM247, ARSB, ESRP1, UPF3B, ZBED8L, ZBED11, RNF10, POLB, LAMTOR4, C6orf163, DEXI, IGLL5, HNRNPUL1, PODNL1, GPR50, DLAT, PNMA6A, PLCXD1, HSPA14, C12orf43, KDM4E,
POLH, APOLD1, STARD8, PLAAT3, PLAAT2, RPS29, ARMC5, HGS, NDUFA7, OLR1, SHE, GCC1, COPB1, ARSD, WHRN, TRIM41, UCP1, MRPS16, MAP7D2, STARD10, PLK4, CHD2, SH2D3A, DPAGT1, TRAP1,
UFM1, NF2, ALG13, DLEU7, TXNDC17, EZR, NSRP1, SSH3, CCDC175, VEGFA, ICA1L, IL1A, SEC62, ADNP, VDAC2, HDAC6, NAV2, LMBRD2, EIF3G, EFR3A, C1orf50, ALG11, DNAJB1, SREK1, RASSF2,
DPP7, ASB6, RFNG, TMEM177, MRPL11, RSBN1L, CWF19L1, GANAB, OR2D3, CKAP2, SYCE3, GOSR2, LIG1, DISC1, TXLNA, SPATA24, TRIM68, ZBTB39, LRRC8D, AIM2, SARS2, CCHCR1, CRACDL, SCRN2, NDUFV2,
PLIN3, ZSWIM1, NAA10, CDHR4, HDHD2, GARIN6, NDUFA1, GABRA2, MACROD1, GOLIM4, EFNA3, TRNAU1AP, XRN2, TUBG1, NAT16, SPATA31D4, RPL41, HIP1R, ZFY, DHCR7, ZNF454, AK6, PTRH2, TRPA1, NMI,
LAMTOR3, NT5E, ZNF668, CTPS2, MYO5C, DAAM1, PAWR, ELOVL5, LIAT1, PLCG1, CMTM4, TAPT1, MRAS, TMX4, ZNF622, PARG, VPS13C, CSRNP2, C9orf78, PANK2, PTPMT1, TRIB2, CDC26, DCAF5, TMEM223,
ACOT13, TMEM200A, DUS2, TMEM225, RSL24D1, PHF5A, GPR45, ECSIT, YTHDF2, CMC2, SMU1, ATP5PD, HIBCH, SP100, TRIM8, LGI3, DKK3, SLC35B4, EFCAB13, TARS1, ZNF644, LRRC45, KCNA5, ZBTB17, NECTIN2,
ZDHHC3, TDRP, LAGE3, DNAJB12, PTPRJ, ASB8, NHLRC2, WDR90, PADI3, C9orf163, CDH7, BRD3, PEX39, PPTC7, CARMIL1, GLS2, RAD23A, KLF16, PRKAB1, ISM1, MRPL44, NDOR1, SYTL3, ITCH, DHH,
MT-ND3, MRPS18B, RTKN, STARD5, MTFR1L, ST6GALNAC4, ZNF343, ILDR2, EFNA1, CSPG4, ALLC, GPR34, GARIN5B, MAVS, ARK2N, ASAP2, MYD88, HYAL4, EDRF1, CACYBP, NEURL1B, DLGAP2, INTS6, RBBP5, PAOX,
MDH2, GIMAP8, ANKRD20A2P, ANKRD20A4P, MANSC1, DOP1A, PARN, KDM5A, NETO2, CD274, CCP110, INPP4A, C8orf58, SLX1B, SOX17, PSME4, AP1AR, CYP4Z1, RICTOR, ZNF704, ISG15, MRPS18A, TRIM3, IRS4, MRPS11,
SLC7A5, ISOC2, HPSE, LGMN, DNAJC21, SFMBT1, PCDHB7, SURF1, SUGP2, TRAPPC1, PCSK1, RGS7BP, MMAB, ARL16, GRIPAP1, TAS1R1, ARMC1, MTA2, C1orf220, MFAP3L, CD164, IL12RB2, LIN7C, F2RL1, GCNT1,
NUP85, SNX21, KCMF1, GLYR1, NR2C2, BLOC1S4, GMCL1, SHROOM2, KIAA1143, C18orf32, SMIM20, EML4, WDR44, THG1L, KGD4, ANKRD30A, MRPL28, WBP1, SCNN1A, MAN1A1, RRN3, POLRMT, CPD, EAF2, NSD2,
STX4, PEX3, CAPN3, SFXN1, STX8, EXOSC8, IDH3G, IZUMO3, GABRA4, GSPT2, NUP42, BRD10, RIPPLY3, DDX17, ZNF124, SHKBP1, CETN3, BICRA, CD2BP2, CYP1A1, RPL19, GRSF1, CDK5, MARS1, ROMO1,
PTTG1IP, SOBP, CATIP, BCL10, NDUFB2, GOLGA7, GOLGA7B, DHX37, LOC102724536, DIPK1A, ICE2, IFT22, ERO1B, THEM6, EIF4ENIF1, F11R, HOXA5, PSMC2, TRA2B, MEGF11, WDR13, SLC60A2, GLUD2, SLC38A11, TRIM58,
FIS1, CWC27, CCDC198, ATMIN, BUB3, PIGY, CERS4, BCKDK, RTN4R, FEM1C, GRP, COG3, MOB1A, MOB1B, KCNQ3, NUP210, ZBTB44, SYT5, PLBD2, ALG5, WDR75, MGAT4D, IDH3A, TC2N, TTLL13,
TESK2, TM9SF4, LOC102723788, AGBL2, UBTD2, PIK3CB, EIF2S2, USP12, USP46, ADAM15, GFI1, CAPN14, SAMD7, TMEM205, ARL8B, MYO1A, RRAGA, RRAGB, SDHA, SMAD9, FAM149B1, CCDC127, SLC35H1, GCN1, CTAGE8,
CHERP, PALMD, SP4, PDCD2, ST3GAL6, IL13, AMT, DRD1, GRIK1, NPIPA5, NPIPA7, NPIPA1, NPIPA3, PAPOLB, UBR7, PDAP1, SMC1A, RPL10A, C8orf44, DHX29, FLRT3, SPDYC, OPA3, CTTNBP2NL, ITGA11,
NRBF2, TRIB3, HAUS3, MTF1, RNASEK, SIPA1L1, OGT, SCD, PTPN13, UMODL1-AS1, DUSP1, ATN1, GIGYF1, HAUS8, GKAP1, MAN2A1, MRPL53, STAMBP, SLC25A12, PRDM14, CHRNB1, METTL21A, CALCOCO2, IFFO2, OGG1,
ZC3H13, PRXL2A, TESC, ZNF615, P2RX4, DYRK4, PJA1, KLC1, ATXN1, CSRNP3, LRRC39, TTC14, GGA1, SPEF1, PCNT, TGM5, ITIH5, EIF6, USP10, MRPS10, MOGAT2, WEE2, PPEF1, PRIM1, LY6G6F,
OTOF, TTPAL, TCF7L2, HDX, RNF14, PER3, MAST1, ZNF383, SNRK, CRISPLD2, MAN2A2, COX18, BMF, GALNT10, PSMB7, SPRY2, PACS2, FIBP, EFNB2, STRADA, EED, P2RX1, NDP, LRBA, UQCC3,
ISY1-RAB43, RPP25, MYO18A, GLRX3, LRRFIP1, RBL1, L1TD1, RPL10, FNDC11, CSNK2A1, RIC1, GINS4, FAM120A, CFAP300, CCNY, CCR10, JAZF1, MIR3654, RPL7, DYNLT2B, ZNF71, SLC41A3, ABCE1, ALX1, POM121L2,
KCNE3, DENND2A, UBR4, DONSON, PGAP2, NPS, TYMS, DNAJB4, SEMA4B, DEMA1, TCF20, AHR, CREBBP, TRIM38, PINX1, LRRC69, TIPRL, CCDC42, MUM1, TMUB1, SLC50A1, CNIH4, RAB7A, KPNA4, GOLGA5,
GALNT11, OR6P1, LMNB1, ACBD3, FAF1, CTSZ, C5orf52, STK33, PCYOX1L, CHODL, FRYL, TYW5, SRRM4, IKBKB, HDGFL3, LRRC4B, KRTAP24-1, ATP5PB, DISP3, RPS23, CELF3, KRABD1, RFESD, FNIP2, TRPT1,
ISCA2, SCO2, ATG4B, DAD1, POLR3B, TM2D3, PLK2, AUH, MRPL38, TTF2, MYDGF, LSS, DNAJC18, PHF14, ALDH16A1, CFAP20, RGS5, THRAP3, GOT2, ZNF428, TRDMT1, ALAS1, NDUFC2-KCTD14, NDUFC2, CACNB4,
UBE4B, MAP3K13, H4C3, H4C12, H4C8, MAST2, GPR27, RPL13, UBASH3B, KLHDC8B, NFS1, HMOX2, TDRKH, LRRC26, CASP5, ERP44, JSRP1, CWC22, SEMA6A, TSKU, TRAPPC12, BAG5, TPP1, MRPL17, XKRX,
NLRP13, RBM34, TOPAZ1, DCXR, ZNF419, HSD17B6, TRIM27, ISY1, SNX12, RGS7, QARS, SRSF1, TNMD, BCO2, ENPP4, DDOST, AP1S1, SUGP1, UBE2N, GRK6, PRSS54, COX17, TMEM120B, BTAF1, IGSF9,
GSR, PIP4K2C, PPP1R10, HSD17B4, VARS1, LRRC3B, NRF1, DYNC1I2, EXTL3, FBLN7, FLT3, C5orf34, APPL1, PLPPR4, ZRANB2, ZNF669, VLDLR, SYT6, NUDC, EXOC5, ANXA9, SLC14A2, RPS6KB2, DZIP3, TIMMDC1,
NDUFB3, PIK3CA, MRPS7, MPZL2, HSPA1B, LAD1, FGF10, PCOLCE2, MAP2K7, GJC3, FGF9, NUP155, PCDH8, OR4K15, CENPI, TMEM47, RNF25, STON2, HIGD2A, NRN1L, PROCA1, PPP1R27, PPME1, C3orf18, RSPH14,
MRPL9, PSME1, STK17A, USP24, RNF11, C1orf159, OR2W3, PNP, HSF1, TNFSF4, THAP9, PCDHGA1, CBR4, ANKRD33B, SEPTIN14, CEP85L, IDE, CIMAP1D, CNOT10, PAFAH2, CELF1, B4GALT6, PFDN6, ADCY6, FAM153A,
FAM153B, MCCD1, FAM227A, OSER1, CLYBL, TBC1D8, ATAD3B, ATAD3A, INKA2, GORASP1, RAB29, ISG20L2, CHCHD5, NPVF, EIF3F, STXBP6, PRORP, NOVA1, EXOSC10, PNLIPRP3, PAX3, WDR36, MRPL21, KALRN, GDF5,
RPL26L1, PMFBP1, SNX14, ST3GAL3, KYAT3, TXNRD2, TSEN2, GID8, TUBGCP6, ZNG1A, TRPM5, REXO4, PPIH, EXOSC3, NWD1, TPK1, COX6A1, NAV3, PRKAR1B, BANP, SYT10, PGK1, RHEB, HDDC3, ITGA2,
KPNA2, FLJ40288, NR3C2, VASP, CCZ1, ACAD8, HSBP1, PFN3, EXOG, FGR, RANBP6, MAP7, PPP6R3, CD200, CTAGE6, IL1RAPL2, CEACAM19, MYO5B, SLC33A1, ZNF695, VIPAS39, BEX2, BEX1, MRPL52, SERINC4,
USO1, AFF3, YIPF3, GADD45GIP1, RRP36, SDR39U1, POLR2G, TTLL12, MYOF, TRIM47, DCAF11, ANKRD13D, PREB, HFE, FAM186B, ZNF711, ESAM, ANKRD55, UCK1, PEX6, SPAG7, MANF, TBC1D14, GGCT, DENND4C,
AQP11, NAXE, INO80C, NKPD1, MINPP1, RANGRF, RCOR2, TIMM10B, DGKD, PCDH1, MKLN1, FAM182B, TMCC3, MED10, CFAP299, DPM2, NTRK1, BCAP29, H1-0, RBBP9, STK32A, ZNF827, EMSY, PFDN2, CHST10,
MIB2, ARPC5L, ARPC5, TMEM8B, TFAP4, EOMES, CEP20, PRDX3, LRTM1, ATP5IF1, WDR7, MAP3K12, MRPL47, H2BW1, HSPA4, PBXIP1, ATP6V1B2, AGPAT2, SF3A1, PPAN, LAPTM5, PDCD6IP, DDAH1, C2CD3, KIF16B,
COX5B, PTRH1, HIVEP1, NRK, PACC1, KCNF1, ZNF596, HSPA2, RPGR, ACTN4, UST, VTI1A, SRSF2, LMO2, SOCS1, SIN3A, GABPA, LONP1, GIGYF2, GRK3, BDH1, UBE2M, MYO6, PTCH2, ZNF132,
SUGCT, LZTS1, FKBP4, IL36R, WFDC5, MICOS10, NFAM1, COMT, NCKAP1L, OSTN, OR8K1, BCR, CEBPG, ZNF501, TMEM38B, RNF128, TDRD10, LOC101060817, RBM4B, LINC02875, GGT7, LGALS9, TRAPPC3, RAB18, VGLL4,
THOC1, CDKAL1, SNUPN, LRIG3, THUMPD3, WAC, TXNRD1, AARS1, TMTC1, PABPC4, CIB4, AFG1L, ANKRD52, CCK, TEX47, MRPS17, FBXO33, DEFB131A, SCFD2, RPL18, CTAGE15, TRIM16, SYPL1, VIT, BECN1,
ZNF181, AGAP2, DMAC2L, IRAK3, AHCY, G3BP2, DCUN1D3, UQCC4, C11ORF48, MRPL22, AKAP9, TEKTIP1, LUC7L3, AMN, CFAP161, RNASE9, ZNF566, SLC25A42, GALNT2, KCNJ5-AS1, TNFRSF13B, HNRNPLL, NRARP, RPGRIP1, TCEA1,
GHDC, PABIR1, ZNF184, HELZ, ZNF610, NODAL, MCIDAS, TMX2, EPS8L2, DNAAF2, CHID1, SLC39A2, KMT5B, TLR9, EIF4A3, FAM167B, GOLGA2, DDX6, ZNF320, PDSS2, UTP23, RPL23, RIT1, GTF2E1, ETF1,
CDC42BPB, RBM14, CETN2, TVP23A, MTCH1, LRRK1, ARFIP1, ZKSCAN7, TMEM35B, TRIM40, RSBN1, NEURL2, AKIRIN1, PKP4, PPT1, ZC3H14, SUB1, DCTD, LOC100509620, SCP2, POU2AF2, DHX36, RBM18, TIMM13, UQCRQ,
HTR2B, TMEM126A, TP53RK, ROBO3, ERVFRD-1, ANKRD30B, SCFD1, ENTPD5, TMEM131L, NME3, MCM4, OSCP1, TNIP2, PGAM1, PGAM4, DNMT3A, FHDC1, NAB2, TM9SF2, ANKRD34B, SANBR, FAM222B, PFAS, PDE12, SMARCC1,
C11orf68, STK24, ZNF470, SCN9A, BCAS3, B4GALT3, TELO2, INTS15, TENT5A, STIM1, OR10C1, ANKS6, FAHD1, GLRX, PTCD1, ATP5MF-PTCD1, SH3BGRL2, OR2M4, AVEN, IRAK1BP1, CDNF, HLX, BIRC2, RPL27, HEBP1,
NPPC, NF1, MICU2, GPAT3, FADS2, COX6B1, ABHD10, SP110, TBC1D26, CIROZ, EMC2, OTOP3, PINK1, DRC9, LETM1, HRNR, ZNF646, B3GALNT2, PDXP, RPS12, STAT5B, E2F1, STK16, TIMM8A, TDG,
GPR137C, FOXK2, POU6F1, NLN, UNC13C, PPM1F, LHX6, OLIG3, LRFN3, DYNLRB1, AGPS, PFKFB3, ANKAR, LOC101928623, NPIPB15, LINGO2, SMTNL2, SERPINA7, ATP2A3, PLEKHS1, KRR1, BLTP2, CCDC166, EFNA4, ZNF84,
INTS14, SZRD1, RUNDC1, GTF2F1, ENTR1, VCF1, IL18R1, TMF1, PTGR2, GPBP1L1, AMZ2, ITGA3, KCTD10, HTR3B, KIF2B, PGP, FGFR2, MED1, PLXNB2, RIPK2, ZBED8, PABPC1, ANTKMT, OXSM, CDK11A,
KEL, DRC10, MAPKAP1, ARHGEF2, CARD11, NENF, NREP, KIAA1191, GIT2, TIMM9, INF2, TSNAXIP1, CCDC73, PTGIS, CASP4, KCNJ16, ATF7IP2, RPL34, ACADL, TNK2, CAMK1, DCAF8, ATP1B3, SUCLG2, TOR3A,
ZHX1-C8orf76, C8orf76, RABEP2, NDUFV3, GBP5, ASCC1, MAMDC2, HTR5A-AS1, FH, FOXS1, AKAP1, SGMS1, MFSD6L, PEBP4, SIL1, SLC12A4, CRYM, CPT1A, DEDD2, JTB, ERRFI1, SLC11A2, GBP7, NAA16, GSTM4,
MRPL49, NUDCD1, OSBPL1A, TMEM107, ZDHHC23, DAND5, CTNNA1, PPP2R2D, PPP2R2C, SIRT4, DDC, GALE, SLC22A16, ANAPC13, AREG, CEP72, TYW2, SLIRP, PTPRM, SIRAL1, TAF9B, TIPE3, MGST2, HGF, ZNF696,
LRP4, ZNF860, NKAP, HAGH, ABHD1, NKAIN1, LUC7L2, ENSA, EFNA5, FBL, CASP10, DUXA, ACOD1, NPIPB8, PLXDC2, SYNE2, HINT2, KLHL6, KCNH3, SMDT1, COQ10B, PLA2G4A, TLN1, LOC102724876, JARID2,
C5orf47, C1QL2, FAM170B, TSEN54, SLC37A2, TMEM131, LINC00254, CCDC152, IL6ST, LRMDA, CPA5, USP45, ANKS1A, TCF12, ACP1, MPC1, TERB2, LIN28A, SALL1, REPIN1, DNAJA1, RPL35, CYB5B, GINM1, TOMM6,
ACTR2, FAM174B, TNFRSF1A, INSYN2B, KCNK16, NTMT1, SHMT1, BTBD3, PLPP2, MYOD1, FAM186A, LOC102723386, LRRC7, CDCA7, LRRFIP2, CD53, DZIP1, CRPPA, OR5T3, NIPSNAP3A, SOCS3, DNAH17, ARL8A, ZFP41, STARD3,
CD2AP, STAC2, EIF3C, RAB35, DNAJB14, SRA1, EIF4B, MRPL54, PDCD11, CRYZ, PPP1R14B, VPS4A, PRELID3B, LINC01620, FASTKD5, ACAD9, MAMDC4, SLC25A21, STAM2, KLF3, FGFR1, FANCI, FGFBP2, B4GALT1, FTSJ1

Gene set: soft tissue
